Set: PMC4636226-pone.0141171.s004.xls-Genes Down mRNA-Unnamed 11
Species: Homo sapiens
Database: Enrichr library Rummagene signatures
Study: PMC4636226
Set type: gene sets mined from supplementary tables of open-access papers
Resource: https://rummagene.com/

Labelled down (809):
LEPROTL1, JMJD1C, FZR1, THAP7, PKD1, MED6, EIF1B, IER5, USP7, CAMTA2, PARP6, MED17, AHCTF1, ZNF3, RUNX3, OSER1, MXD4, NUMA1, DNAJB6, WDR33, KMT2E, ETF1, CHD3, SF1, RANBP3,
CLP1, YTHDF3, CELF1, XAB2, KLF3, EDC4, WHAMM, ZNF394, AFF4, PRDM2, FNBP4, MUTYH, SLC25A45, CLASRP, ZC3H7A, SLC12A6, NR1D1, PPP1R15B, MAP4K4, NOP58, MUL1, PPP1CB, COQ10B, FBXO11, MRM3,
PPM1A, SUPV3L1, TSG101, TRERF1, AAK1, MADD, SDE2, DENND6A, SLC7A5, ZNF687, TUBB4B, MAN2A2, CDK16, EIF1AD, YJU2B, PIK3CD, POLR3E, MACF1, DUSP11, MEF2D, ZRANB1, IRF2BP2, RNF126, KDM3A, NFE2L2,
CDK10, WTAP, TAMALIN, SBDS, SH2B3, COG1, GADD45A, PLA2G6, KBTBD2, CDR2, CDK11A, CDK11B, GET4, LRRC37B, CCR7, TLK2, HIP1R, SQSTM1, FBXW7, SP3, TCERG1, MYBBP1A, EHBP1L1, FOXK1, ZBTB17,
PRPF39, TMEM245, ELF2, TXNDC11, ITPKB, KAT6A, HIVEP1, PIK3CA, SREBF1, ATF7IP2, FRYL, VIRMA, MAP3K14, ABCA7, TGFBR2, NSMCE3, MSL2, PDE4B, RRN3P2, TNIK, CNST, ASXL1, ANKRD12, CDKN1A, DIS3,
PPIF, ZNFX1, FRAT1, ISCA1, NCOA3, UTP23, DDX6, YLPM1, ZZEF1, SRRM1, STRN4, PAN3, FANCA, RHOT2, NLRP1, KDM6A, CBLB, LIMK2, PPP1R16B, SETD5, GPR183, MYO15B, CDKN1B, ZNF276, CDK12,
CORO7, ANAPC2, SOCS3, OTULINL, TUT4, RNMT, GSTM1, LRIG1, NR1D2, PIP4P1, GTPBP1, ZFAND5, NOL4L, RNF19A, FHIP2B, ERCC3, CIC, TIMM17A, NLRC5, ANKRD13D, MARK3, FAM193B, IST1, PPP4R3A, YY1AP1,
RNF25, RGS2, SNRNP35, CBX4, KLF12, VPS37B, SNRNP70, FURIN, AAR2, KAT7, CIRSR, ING3, SMPD4, GMEB2, SDCBP, SRSF7, MIER1, WDR48, NAA16, SFI1, IL11RA, TENT4B, NDE1, FBXL3, DNTTIP2,
HNRNPLL, GCC1, CEMIP2, CLK1, CREM, BCLAF1, RANBP2, BHLHE40, ASB8, FEN1, RGCC, DUS3L, STAT3, DUSP5, CLIP1, MAD2L1BP, RRN3, MDM2, ITGA5, LFNG, SRRT, DEAF1, JUN, CCDC59, GNAQ,
FAM193A, ZNF274, JCHAIN, CERK, NAMPT, BCL9L, RO60, RNF6, LPAR2, CSRNP1, GGA3, DNAJB9, DHX15, SBNO2, THUMPD1, ZNF830, POLRMT, ASB6, FAM76B, USP22, PAG1, SC5D, SART3, PPAN-P2RY11, SCAF8,
KLHL28, YJU2, TGFBR3, IFNGR1, TPP2, GRAMD1A, RFC1, EIF2B5, CAMK2D, ATP2A2, DCTN4, TRMU, RBM38, BCL11B, TM2D3, PRP4K, TMUB2, RRM1, ZBTB18, PGGHG, TGIF1, COG3, HNRNPH1, PIGH, KLF16,
MPHOSPH10, USP16, GTF2B, RIOK3, CKAP4, PNPLA8, CCNH, THRAP3, CAPN7, SPPL2B, LMNB1, MAML2, BMAL1, SPTBN1, TUBGCP6, TMEM63A, PAFAH1B1, MED13L, RPS26P11, RSRC2, SLA, TWF1, SRP68, SPEN, EML4,
MPRIP, HSPA13, SNRPA1, STK4, DBF4, SFSWAP, ZBED5, MED15, TRABD, IFRD1, ERCC5, PPIG, CREBRF, RBBP6, ANKHD1-EIF4EBP3, KRAS, EIF2AK3, SELENOK, CREBZF, CD5, MIDN, DHX38, SEC14L2, ATOSA, LZTR1,
STK10, NUFIP2, MYO9B, SLC38A2, GABARAPL3, CCAR1, IKZF5, GPCPD1, MEPCE, FOXP1, PCNX3, ZSCAN18, MAP3K8, RNF44, PTCD3, NDST2, SIN3B, TMEM131L, NOL11, JOSD1, RNF149, CCNT1, NUP54, TRAF1, SLC16A3,
DYRK1A, SNRK, TYK2, SIK1, DHX30, INPPL1, RAB5A, RBM25, DHRS3, TPCN1, NRBF2, DOCK10, JADE1, CHD2, PLK3, NXF1, CTNNB1, ARRDC2, ATG16L1, TBC1D10A, BACH1, PDE4D, SFXN1, LUC7L, CD6,
RSF1, PRRC2C, LRRC37A, MGAT4A, DIS3L2, DGKD, TIPARP, NISCH, HAUS3, ATXN1L, ATXN7, SERINC5, NGDN, PLCD1, RELB, BTG2, AKAP8L, PGRMC2, ZNF395, TLK1, CHD1, ARID1B, SPTY2D1, INSIG1, VHL,
RBM5, ZC3H18, FASN, MAPK8IP3, ZMIZ2, JUNB, ZNF622, DNAJB1, HERPUD1, FCHSD2, DPH1, REV1, MARCHF6, NR4A2, BACH2, TFIP11, TFRC, GIGYF2, RNF125, CSGALNACT2, ELOA, ABCG1, CEBPZ, FAM133B, MBIP,
FAM177A1, TIAM1, TCIRG1, SLC5A6, TNFRSF10B, EIF1, CELF2, NFKB2, CDK17, MTMR6, ACIN1, PER1, CXCR4, SF3B1, BRPF1, PHRF1, USP11, WDR74, BIRC3, CLK3, TIMM10B, RGS1, MAPK1IP1L, SRRM2, TNK2,
WDR20, DDIT3, SIRT1, BRD1, UBE2B, FCER1A, CRNKL1, TRIM13, SREK1, TP53BP2, TBC1D2B, CAPN10, NR4A1, BAZ2A, ARIH1, UBA7, S1PR1, FBXO33, KLF11, CHKB, DHX36, ZSCAN25, MTFP1, SAR1A, ELMO1,
CNOT6L, TOR1AIP1, HLA-DQB2, BROX, G3BP2, TOE1, CREBBP, ARHGEF18, SLC25A36, GTF3C1, RELA, MOAP1, COQ8A, PJA2, ZNF316, CHD8, CBLL1, TM2D2, CTDSPL2, TRMT10C, ABHD17B, ANKLE2, EXOSC9, ZBTB7A, CCDC88C,
ZNF317, KCTD5, PTP4A1, NDRG1, LTBP3, RPS26, COPG1, HIF1A, POLR2D, PILRB, DUSP2, RHOG, CD83, ZFP91, PRKCQ, PRPF38B, CCR4, ZC3H13, MZB1, LRRC37A3, BICDL1, UTRN, ANO9, RAB30, ABCF3,
BRD4, PAFAH1B2, CLK4, USF1, CUL2, ANKRD44, UPF1, PHF21A, GCC2, CCNL1, ATG16L2, RAB21, NR3C1, VAMP1, DDX56, BPTF, NDEL1, METTL16, INO80, TYW1, SETD2, JUND, PPAN, YTHDF1, SELENOO,
MIDEAS, THRA, KDM6B, HSH2D, KDM2A, TRMO, MXRA7, PLCG1, ARID4B, SIK3, OGT, PSMD12, NAXD, KIF22, PLEKHA2, TUBA4A, GATA3, GADD45B, CUL5, GPR132, AP1G1, NCOR2, BAK1, ARFGAP1, SSH2,
ADAM19, ELF1, DENND4B, P2RY10, CLDND1, CBLL2, LRRC37A2, DDX47, RAE1, ZNF644, ZNF362, KANSL2, SUN1, MED30, METRNL, OGA, SKI, PFKFB3, SETD1A, MAN2C1, USP36, TNFRSF10D, RASGRP2, ATP13A1, ATG4D,
RALGDS, PIK3R5, TYW1B, ATG9A, SRSF11, TBC1D15, IRS2, RORA, SGSH, ADNP2, CXCR3, SGSM2, FBXO34, BRWD1, FAM53C, YPEL5, MTERF4, IP6K1, LYPD3, MAFK, MYADM, HBP1, RB1CC1, TLE3, QRICH1,
DPP8, MYO18A, GSTM5, ZBTB10, RNF4, YWHAG, NFRKB, KRR1, SIAH2, RERE, KRT1, SNN, TXNDC5, ALG13, SRSF6, ADPRS, ANKHD1, TGIF2, PELI1, PPP6R3, FCHO1, NEMF, SESN3, ZNF800, APPL2,
DMTF1, SMAD7, BBX, IRF1, EIF5, PIM3, BAG3, RC3H2, GON4L, GTPBP4, RAB11FIP4, ICOS, CWF19L1, B4GALT1, DGKA, KLF2, MGAT5, SMNDC1, JAK3, FOXJ3, SERINC1, TNRC18, CNTRL, BCAS2, ARHGEF7,
CASK, SECISBP2L, NIPBL, HECTD1, FASTKD5, SLC25A28, ODC1, ZC3H12D, NAA50, RAB1A, KHNYN, FBXO3, SETD1B, PASK, SPPL3, WDR43, HLA-DQB1, CEBPB, R3HDM2, DYNLT1, MAP3K3, TMC8, ARHGEF1, LRRC59, PHC3,
CCNL2, IREB2, SLC2A14, RARA, TNFRSF10C, SLC20A1, EZR, TMEM259, LSG1, KDM3B, SAP30BP, SMCR8, DCAF15, USP15, SRSF2, RSRP1, FTH1, CRY2, CHERP, TRAPPC14, ZFAND2A, BRIX1, AKAP8, CFD, SMAD4,
MAU2, PNPLA2, MED13, HGS, MAP2K7, SGTB, MXI1, USP3, SFPQ, LPIN1, HDAC10, FLYWCH1, PHF12, LMBR1L, PPP2CA, NOL8, BICRA, BCL3, FCHSD1, PDP1, CTC1, SEC24B, ZMYM2, ATP2B1, CCNT2,
MCPH1, TENT5C, LUC7L3, HDAC7, CSNK1D, ATXN1, SAMSN1, GSPT1, PPARD, HSPA9, TNFRSF25, FAM133A, DDX17, TCP11L2, RBM39, PLCB2, HIPK1, PIK3R1, UHRF2, REXO1, SAFB2, ARID5A, RAP2C, CARMIL2, CD28,
MAP3K1, FOSL2, NBEAL2, TNFAIP3, RABGGTA, GOLT1B, PWP2, CSGALNACT1, CTLA4, ZC3H12A, RAB8B, TNFRSF10A, NINJ1, DDX24, ZFP36, JMJD6, NUP153, SLC2A3, PHF3, NECAP1, NOP2, GOSR1, DCTN6, GPR18, GABARAPL1,
SYAP1, DHX8, UVRAG, PTGER4, DCAF8, KLHL24, OSBP, NFKBIZ, PNN
